Sclerocornea
Homo sapiens, Enrichr library Jensen DISEASES

Set type: genes associated with a disease
Resource: http://diseases.jensenlab.org/

Genes (15):
- ARHGAP6 (Rho GTPase activating protein 6)
- B4GALT7 (beta-1,4-galactosyltransferase 7)
- BFSP1 (beaded filament structural protein 1)
- COX7B (cytochrome c oxidase subunit 7B)
- FOXE3 (forkhead box E3)
- GOLPH3 (golgi phosphoprotein 3)
- HCCS (holocytochrome c synthase)
- HDAC9 (histone deacetylase 9)
- MSL3 (MSL complex subunit 3)
- OPTN (optineurin)
- PAX6 (paired box 6)
- PEX2 (peroxisomal biogenesis factor 2)
- PXDN (peroxidasin)
- TNMD (tenomodulin)
- ZFHX4 (zinc finger homeobox 4)
